# vasoactive intestinal polypeptide receptor activity (GO:0004999)

Organism: Mus musculus
Source: miEAA, GO Annotations indirect mature

microRNAs (11):
- mmu-miR-17-5p
- mmu-miR-301b-3p
- mmu-miR-24-3p
- mmu-miR-374c-5p
- mmu-miR-466f-3p
- mmu-miR-19b-3p
- mmu-miR-362-3p
- mmu-miR-324-3p
- mmu-miR-329-3p
- mmu-miR-9-5p
- mmu-miR-466i-3p
